Organism: Mus musculus
Source: MSigDB 2026.2.Mm, Mammalian Phenotype Ontology

Members (175):
Nppc, Ifitm5, Ppib, Chsy1, Naca, Nos1, Jdp2, Csf1, Mir185, Idh2, Pitx1, Rin3, Usp1, Inpp5d, Mfap2, Serpinf1, Gpr65, P3h1, Ighm, Thra, Ackr1, Tmem263, Cst5, Lif, Tm4sf19,
Plcg2, Inpp4b, Mepe, Idua, Ifngr1, Gata1, Agtr2, Bmp3, Isg15, Terc, Son, Sh3bp2, Hcst, Gja1, Ibsp, Prdm5, Cebpb, Zbtb40, Sfrp4, Rassf2, Twsg1, Pdk4, Farp2, Ptpre, Ppard,
Jak1, Notch3, Tnfrsf11a, Il20ra, Nabp2, Apoe, Tmem64, Nbr1, Fblim1, Adrb2, Lmna, F2r, Gulp1, Xylt1, Clec2d, Mmp2, Fgfr3, Tyrobp, Pdia3, Htra1, Akr1a1, Kitl, Postn, Id1, Tnfsf11,
Bmncr, Pmepa1, Abcb4, Vdr, Esrra, Tshr, Runx2, Irak3, Lrrk1, Cd68, Nfe2, Spon1, Hivep3, Pls3, Zfp467, Lrp4, Sost, Tmem119, Gt(ROSA)26Sor, Sostdc1, Fbn1, Clec11a, Atp6v1h, Cnmd, Wrn,
Mecom, Prkar1a, Fzd9, Wwox, Ano5, Cd47, Mcph1, Tnfsf14, Gnptab, Sqstm1, Fig4, Lgals3, Npffr2, Fam20c, Fos, Lepr, Wdr4, Ccr2, Klf10, Pcdh7, Snx10, Col1a2, Socs2, Naa10, Itln1,
Col2a1, Ager, Slc39a14, Hfe, Runx3, Mgp, Ror2, Plekhm1, Cry2, Lifr, Bmp2, Pyy, Mtnr1a, Gsk3b, Per2, Phex, Gpr55, Camk4, Nos2, Bbln, Notch2, Siglec15, Mir338, Ptpn2, Dpp3,
Ctsk, Col1a1, Ncor2, Gas5, Cldn18, Evc2, Galnt3, Cldn12, Scube2, Tmem178, Ank, Selenow, Mir188, Sbno2, Ccn3, Fam210a, Ncoa1, Slc10a7, P3h4, Adipoq, Pax8, Lrp5, Clcn7, Stat1, Ciita

Gene list: MP_ABNORMAL_BONE_VOLUME
any anomaly in the amount of space occupied by bone tissue in the skeleton
Exact source: MP:0010874
